Organism: Mus musculus
Source: MSigDB 2026.2.Mm, Mammalian Phenotype Ontology

Members (36):
1700016L21Rik, Atm, Cd3e, Cd8a, Cd8b1, Ciita, Ctsl, Dock2, Dock8, Ets1, Gimap5, Ikbkb, Il15, Il2rb, Inpp5d, Itk, Lck, Lmbr1l, Nfkb2, Prkdc, Ptger1, Ptpn6, Ptprc, Rag1, Rasgrp1,
Rorc, Runx3, Sash3, Stat1, Themis, Tpp2, Vav1, Xrcc5, Zap70, Zbtb1, Zfp335

Set: MP_ABNORMAL_CD8_POSITIVE_ALPHA_BETA_T_CELL_DIFFERENTIATION
atypical production of or inability to produce the regulatory subset of T lymphocytes that are involved in MHC class I restricted interactions
Exact source: MP:0008080
